NONMMUG004340
Mus musculus, miEAA, NPInter mature

microRNAs (36):
- mmu-miR-1192
- mmu-miR-1193-3p
- mmu-miR-1197-3p
- mmu-miR-1298-5p
- mmu-miR-143-3p
- mmu-miR-200c-3p
- mmu-miR-217-5p
- mmu-miR-291a-3p
- mmu-miR-294-3p
- mmu-miR-302b-3p
- mmu-miR-302c-3p
- mmu-miR-302d-3p
- mmu-miR-323-3p
- mmu-miR-325-3p
- mmu-miR-340-5p
- mmu-miR-344d-3p
- mmu-miR-344e-3p
- mmu-miR-361-5p
- mmu-miR-369-3p
- mmu-miR-370-3p
- mmu-miR-374c-5p
- mmu-miR-381-3p
- mmu-miR-384-3p
- mmu-miR-410-3p
- mmu-miR-411-3p
- mmu-miR-429-3p
- mmu-miR-491-5p
- mmu-miR-495-3p
- mmu-miR-539-3p
- mmu-miR-543-3p
- mmu-miR-590-5p
- mmu-miR-6240
- mmu-miR-7003-5p
- mmu-miR-7229-5p
- mmu-miR-7a-5p
- mmu-miR-7b-5p
